Organism: Drosophila melanogaster
Source: ChIP-Atlas target genes
Method: ChIP-seq peaks within 1 kb of the transcription start site, averaged over public experiments; at most 1,000 genes are listed

Genes ranked by mean peak score (1000):
ORY, pk, ec, Toll-7, sick, NetB, CG42663, CG32982, tei, FER, ome, CG42788, shot, CG3655, rols, stan, smal, fz, Tl, dlp, RecQ5, Sema5c, CG31145, CG43658, rut,
olf413, SKIP, robo2, chinmo, side-V, form3, pyd, fz2, mfr, Tsp66E, Ptp10D, CG34347, CG13300, Dyrk2, drl, Nrt, smash, spri, Sfxn1-3, MYPT-75D, edl, CG12290, bnl, wb, dnc,
dpy, CG12828, Hers, cv-2, msi, DIP-epsilon, Ac76E, rau, sdt, Svil, Duox, Pde11, Rbfox1, jar, LpR2, klar, kek1, pxb, Eip78C, Mnr, sano, Gli, Meltrin, CG17646, jing,
chn, Pgant9, twz, bbg, Dscam1, Nost, Cyp4e2, CG14830, Fili, E23, Esyt2, Cftr, side-IV, CG9896, Ten-m, osp, Fas2, CG13982, NetA, CG45263, toc, btsz, CG42238, Ten-a, rho,
a, Osi24, Fhos, sns, CG4267, Ugt302C1, pum, tutl, Cyp9c1, mtgo, CG10947, pyr, CG46339, CG16798, Wdr62, PAN3, CG32486, CG15365, CG42747, mspo, CG32137, CG13506, Dys, RapGAP1, mgl,
N, raskol, betaTub97EF, Tob, sog, CG43861, KCNQ, geko, Atet, EcR, Tollo, yuri, SP1173, CenG1A, ko, Snoo, CG7231, cic, CLIP-190, sli, SLC5A11, nrv1, Cad99C, esg, IP3K1,
numb, CG42354, CG42353, Lrch, fj, Indy, Fas3, beat-IIIc, Pvr, Best1, RhoGEF64C, fbp, neur, sdk, Trim9, CG9932, Pvf3, Cad86C, CG42674, cpo, CG42673, comm, CG31176, fng, rpr,
CG5555, myd, Octalpha2R, otk2, CG1628, mol, kek5, Mp, CG5455, CG17124, nahoda, Pvf2, Ziz, rgn, CG7896, CG31705, sktl, insc, CG33090, Msp300, sprt, jvl, CG15822, Shrm, Plp,
Piezo, Or71a, Acbp1, tup, Orp8, Myc, CG33144, Vps33B, Fur1, CG43759, bab2, GstE11, haf, rdgB, ed, kirre, CG31904, Inx2, tfc, pdm3, fra, apt, Delta, Ppa, GEFmeso,
CG42697, CG31038, bin3, Pde8, CG10936, sas, ush, lbk, CG10731, Cad74A, CG31869, rst, CG31121, CG11069, obst-B, CG10348, MED25, Hs6st, Gbs-70E, CG31323, Mks1, mdu, Imp, CG8173, KrT95D,
smp-30, CG30089, CG8034, CG13917, Mipp1, mub, l(1)G0469, Prp16, grn, for, Best2, kuz, B4, tsh, spir, Itgbn, Dgk, CG33725, CG10663, luna, Lmpt, Itpr, CG8419, jbug, PH4alphaEFB,
CG11788, CG10444, peb, glec, Ncc69, RhoGAP18B, Elp6, Dic1, dnr1, Mmp2, Unc-115a, Fbxl7, Cad96Ca, CG13654, prage, caup, zormin, rdo, elfless, ATP8B, Drak, ds, trol, wgn, Tsp42Ef,
reb, sra, cnc, Bin1, jdp, CG11498, mid, dar1, CG3036, qsm, LanB2, out, Sesn, CG46429, blot, Baldspot, beta-Man, CG32814, CG3021, CG11638, kek2, Wnt4, CG11883, so, CG31743,
CG15097, CG15082, CG4666, pic, CG7966, comm2, sr, hppy, caps, DopEcR, Timp, mRpS6, Cip4, trn, Oatp74D, Mical, CG3909, siz, CG13784, CG6231, ast, S, Prosap, Dll, Chsy,
mam, Fatp3, CG32647, CG18641, 18w, boi, CG42340, CG3918, aus, CG5004, nub, Myo31DF, CG6094, peo, Pura, esn, Pdcd4, Myd88, CG13796, SCaMC, snRNP-U1-C, gukh, IRSp53, ctp, Toll-6,
RhoU, Naxe, CG8306, spz, kst, Drsl6, aop, RpS28-like, CG8854, CG2841, cv-c, klu, Awh, SNF4Agamma, sd, Nuak, Socs36E, CG17681, shn, Rgl, mbl, Glut4EF, dve, CG34398, Nrg,
CG6959, Sarm, dpr1, wake, CG32447, p130CAS, shep, RhoL, Spn42Da, nclb, CG30016, CG30015, nebu, mld, aos, Tis11, CG31183, CG9691, raw, Wdr92, Prestin, Rcd2, CG32264, tai, hbs,
Sox102F, Nt5b, exp, Eip63E, CG13893, nuf, kmr, be, Lrr47, Fatp1, arr, Atpalpha, alpha-Man-IIb, Traf4, Src42A, Ntan1, CG14143, CG12964, melt, Sb, ZnT41F, Lsd-2, Tpst, CG46311, odd,
chrb, by, GstT3, CG12744, Mmp1, Mkp3, ena, Zasp52, Samuel, mlt, Ets98B, pnt, pigs, alpha-Est9, CG10962, elB, CG9171, SoxN, unc-5, gol, vn, snu, CG12991, Ankle2, Ca-Ma2d,
bi, CG12730, CG7884, lama, CG42240, NFAT, CG14450, CG11367, Ac13E, dally, mtd, boca, Vps13, Swip-1, EMC5, Sema2b, CG42327, Lpin, CG31626, pros, Hil, CG9945, wun, CG10019, Mob2,
CG6006, CG44325, eg, aralar1, Con, inaE, GLS, p38b, bib, CG9008, ich, CG14257, Btk, Eip75B, pip, Pits, mthl1, SNRPG, ct, mfas, Kank, CG46467, miple2, Ubx, Tie,
betaTub60D, Sfp26Ad, Gpdh1, AdamTS-A, Cipc, nkd, ab, CG11147, kni, CG17786, flz, chk, CG45092, Cdc14, LanB1, fz3, CG4629, sfl, Vps8, Pvf1, Ptp99A, MESR3, tio, kibra, CG6287,
sba, Glut1, CG31141, Nep2, pwn, cher, Glyp, Ccdc85, zfh1, Hr39, pio, nmo, Pop4, Hsp70Bc, Tmtc1, vvl, CG3625, zfh2, KP78b, KP78a, CG3164, tapas, mwh, Ttc7, Ae2,
stx, ras, hid, CG5849, CG34034, Pde1c, emc, Pax, Gmap, CG6055, tal-AA, tal-3A, tal-2A, tal-1A, CG11353, CG5953, heca, Pkn, alpha-Est10, CG43736, mdy, CG8170, Lasp, Dab, CG43954,
path, CG7920, CG14253, Bx, l(1)G0196, Egfr, pdgy, PCB, CG46456, Trpm, slow, sgl, dap, tsl, spg, Apc, exex, Tsp, CG13252, sca, Pif1B, Pif1A, GlcAT-S, gcm, cindr,
RpS28a, Mgat2, Axn, Tep4, CG6357, CG1607, l(1)G0320, RpS28b, ASPP, Df31, Psc, Mettl3, CG1532, CG11034, Pli, CG14118, RluA-1, ImpE1, Mrp4, LRP1, CG14757, Abd-B, ImpL2, CG46460, CG17600,
tbrd-3, glob1, Chd64, oaf, Slh, mbc, Nup98-96, Dif, ro, T48, ken, Hr38, rdx, cana, noc, yellow-b, wit, EndoA, DIP1, CG6847, CG14292, CG30116, ara, RpL7-like, JhI-21,
CG46306, CG34164, CG13004, wun2, crb, CG5715, Rpe, Adk1, inv, Nup93-1, Clic, how, Tep2, cib, Esp, CG33658, bowl, Skel, CG6739, CG1299, grnd, CG42741, CG42342, CG10283, dpr5,
D, dachs, klg, CG7029, Obp28a, LysB, Mef2, Fur2, CG7675, mRpS26, CG13698, sn, CG2201, pkaap, crp, PpD3, CG34409, CG12948, ps, pes, tna, Dr, IP3K2, stv, al, Ogdh,
Cpr73D, CG32473, CG11537, Abl, Doc1, CG46385, ovo, Ugt36D1, lmgB, lmgA, Exn, CG17834, GILT1, InR, Unc-76, CG16903, Wnt5, eya, dysf, CG31789, CG10413, Hph, CG32243, CG11357, CG10581,
Thor, Idh, Hsp70Bbb, Cad87A, CG31211, axo, Gdap2, CG7900, ine, dpr9, ACOX1, Inx3, RalGPS, Shab, CG31676, kay, CG8036, Hydr2, CG12708, RpS21, CG3104, Rbp6, CG42394, CadN, ems,
Dad, Gss2, Gss1, CG9095, bmm, Tdrd3, Kr, capu, CG2865, Septin4, CG4678, Pepck1, CG9436, CG45087, Acer, PRL-1, CG46309, CG43980, CG31729, kkv, CG8180, otk, foxo, Sp7, Ace,
nemy, CG4733, scb, Ptr, CG42458, CG12581, hoip, Pka-C1, ATP8A, Pdp1, Rchy1, Hsp70Bb, CG43366, 5-HT7, knrl, PGRP-LE, CG11409, Egfrap, CG13868, CG12541, puc, CG9801, Nasp, egr, Lim1,
Galphao, CG12895, shf, hth, Rdh, Syt4, Gld, CG7991, Spn27A, CG7408, CG34310, CG10211, Men-b, CG6051, Scsalpha2, CG11076, ATPsynbeta, St3, CG14855, Oat, sgg, sky, l(3)neo38, salm, Sdc,
Sara, CG43246, cno, CG6966, hdly, side, RpL18A, MESR4, rgr, Lnpk, CG5001, rdog, ph-p, bru3, Ugt50B3, Efa6, CG30440, Antp, corn, cora, Pgant2, CG8620, CG6656, Lgr1, Atg8b,
Pcif1, sty, SPoCk, CG13921, plum, PGRP-LF, CG8547, CG13476, sob, CG1806, Drsl1, CG34417, wg, tok, Cyt-c-d, CG31808, CG13630, jumu, Vinc, CG5853, ACC, scrib, Uba2, Cds, RhoGAP71E,
GstE12, CG7656, sqz, shd, Src64B, HDAC1, fand, CG6191, CG45088, scyl, lin-52, CG15771, LManII, LManI, TAF1B, Invadolysin, CG30377, CG17292, csw, Galphai, p, GstD1, Tpi, Ip6k, eas,
Tsp42El, Cdep, CG33120, CG17321, Ser, Bcat, cnn, CG10657, CG10939, CG43051, CG13117, LanA, Cln7, Sema1a, B-H2, vari, ZnT63C, CG14968, chas, RpL26, CG3902, CG17839, AcCoAS, CG5151, C1GalTA,
ex, JhI-26, G9a, CG3038, CG30099, CG12075, CG3376, bocks, CG8312, Slc45-1, Oct-TyrR, pot, Rsbp15, CG4860, Diedel, CG7720, CG2310, HP5, Evi5, Pde9, CG34056, Rsod, mab-21, Uba1, CG4752,
ft, CG14207, uif, danr, Notum, CG14223, Lac, Gdh, nrv2, fok, Nedd4, CG13676, Mctp, Jabba, cerv, CG7872, CG10527, CAP, Tsp42Ea, CG34370, CG30159, Vha68-2, CG4374, bru2

Factor: Jarid2 (Jumonji, AT rich interactive domain 2)
